Relations of Homo sapiens IGKV4-1 in curated interaction databases, through Pathway Commons

IGKV4-1 interacts with BTF3 (BioGRID) [PMID 33644029]; CDK7 (BioGRID) [PMID 36042349]; CTBP1 (IntAct) [PMID 31041561]; CUL2 (IntAct/BioGRID) [PMID 21145461]; DDRGK1 (BioGRID) [PMID 32807901]; FANCD2 (BioGRID) [PMID 31180492]; HSPA5 (BioGRID) [PMID 36042349]; LATS1 (BioGRID) [PMID 35941108]; MYC (BioGRID) [PMID 35013218]; MYCN (BioGRID) [PMID 35013218]; PRKN (BioGRID) [PMID 35256949]; REST (BioGRID) [PMID 27976729]; SNRNP70 (BioGRID) [PMID 29802200]; TRIM31 (BioGRID) [PMID 34650049]; UBC (BioGRID) [PMID 33141564]; UFL1 (BioGRID) [PMID 32807901]; USP45 (IntAct/BioGRID) [PMID 19615732]; VCP (BioGRID) [PMID 35562734].